Organism: Schizosaccharomyces pombe
Source: Gene Ontology annotations
Aspect: cellular component
Evidence codes: IBA biological aspect of ancestor

Genes annotated directly (2):
- naa20: part of, IBA
- naa25: part of, IBA

GO term: NatB complex
A conserved complex that catalyzes the transfer of an acetyl group to the N-terminal residue of a protein acceptor molecule that has a Met-Glu, Met-Asp, Met-Asn, or Met-Met N-terminus. In Saccharomyces the complex includes Nat3p and Mdm20p.
Identifier: GO:0031416
Synonyms: N-terminal acetyltransferase B complex
Parent terms: is a N-terminal protein acetyltransferase complex
